Trihydroxycholestanoylcoa oxidase isolated deficiency
Homo sapiens, Enrichr library Rare Diseases AutoRIF ARCHS4 Predictions

Set type: genes associated with a disease
Resource: https://amp.pharm.mssm.edu/geneshot/

Genes (200):
RAB5C, RNF19B, ARAP1, MAP2K3, SDF4, ZC3H12A, ACP2, POR, SIGLEC9, SPI1, NPL, SQOR, ACSM5, ENG, APOC4-APOC2, CD14, SLC22A1, HAO1, MAPKAPK2, CPB2, PFKFB3, FUCA1, ORM2, FOLR2, RP5-966M1.6,
VSIG4, FCER1G, OGFR, CD68, SERPINA1, TOM1, TYMP, LILRB2, LAMP1, RAB20, HCK, KCNQ1, FTL, PSAP, SEC16B, NAGLU, C3AR1, C1QA, TNFRSF1A, TICAM1, CMKLR1, LAP3, TCIRG1, SBNO2, SLC15A3,
NPC2, CTSB, ANXA11, PPIF, LILRB5, CTSZ, SERPINA4, APOC1, NUCB1, CHMP4B, CD4, PLAUR, ABCD1, NFKBIE, ALDH4A1, CTSA, F2, CTSH, SPSB1, LILRB4, MAT1A, EHD1, CXCL16, MOB3C, SLC22A7,
ARHGEF10L, ALB, EPHX1, OSGIN1, METRNL, PILRA, XXBAC-BPG116M5.17, KNG1, CYP2C9, SULT2A1, MVP, TRIP10, SLC2A6, ACP5, SRC, C1QC, AMPD3, CYP27A1, SELENOP, PCK2, LHFPL2, HPR, SQSTM1, NR1I2, H6PD,
TNFAIP2, RXRA, TNIP1, CREG1, CCRL2, TNS3, PRKCD, CEBPB, MMP9, OTC, MSC, FURIN, SCPEP1, SEPHS2, FPR3, CAPG, ADI1, BCL3, ICAM1, C5AR1, HEXB, SIRPA, ITIH4, PIK3R5, AOX1,
MGAT1, LGALS9, GM2A, TMBIM1, ACAA1, IFI30, APOC2, ORM1, PLG, ACSL1, CTSD, GNS, RELB, MMP19, TNFRSF1B, UGT1A4, NR1H3, PIM3, SLC49A3, STEAP3, STAB1, PLEKHO2, RAB7B, SDS, SLCO2B1,
GRAMD1A, TPCN1, SLC8B1, PLA2G7, GPR84, IER3, GRINA, TRIM25, FLVCR2, IRAK2, OSCAR, FTH1, LGMN, SLC2A2, GAA, EMILIN2, NFKB2, ASL, CD163, CSF1R, C2, LACTB, SIGLEC1, APOE, IL13RA1,
SRXN1, FCGRT, TPP1, NINJ1, CCR1, CFB, ANPEP, IL1RN, IFNGR2, MAN2B1, SLC43A2, CTSL, SPHK1, RNASE1, TNFRSF14, CCR5, UNC93B1, HNMT, GLYCTK, AGXT, ITIH1, SLCO1B1, GRN, C8B, TMEM127
